Organism: Homo sapiens
Source: Enrichr library Rare Diseases GeneRIF Gene Lists
Set type: genes associated with a disease
Resource: https://www.ncbi.nlm.nih.gov/gene/about-generif

Genes (216):
ABCC9, ACE2, ACTB, ACTG1, ACVR1, ADAM12, ADAM17, AGTR2, AKT1, ALPP, AMH, ANOS1, APC, AR, ARSL, ATP2B1, BAMBI, BCL11A, BDNF, BLM, BMP15, BMP7, CASK, CASQ2, CBX2,
CDKN2A, CEP152, CFH, CFI, CHD7, CHD8, CLDN14, CLDN15, CLDN2, CLPP, CLTRN, COL18A1, CREB1, CRPPA, CSF2RA, CST9L, CUL4A, CUL4B, CXCR4, CYP11A1, CYP11B1, CYP17A1, CYP21A2, DAZ1, DDX11,
DHH, DMD, DMRT1, DNAAF5, DOCK8, DYRK1A, EFHC2, EFTUD2, EGF, EHMT1, EIF2S3, ERAL1, ERBB4, EZH2, F2, F5, F8, FBN1, FGF9, FGFR3, FLCN, FMR1, FOXL2, FOXP3, FSHB,
FSHR, GHR, GJB2, GLI3, GRIN2A, GTF2I, H19, HARS2, HDAC8, HLA-DRB1, HNF1B, HOXA9, HRAS, HSD17B12, HSD17B3, HSD17B4, ICAM1, IFNG, IGF2R, IGFBP3, IL1A, IL1B, IL4, IL6, INSL3,
IQSEC2, KCNH2, KCNJ16, KCNJ2, KCTD1, KDM5C, KDM6A, KHK, KIT, KITLG, KMT2D, LARS2, LIN28A, LMNA, MAGEH1, MAMLD1, MAP3K1, MBL2, MIR320A, MSH2, MTHFR, MYLK, MYO9B, NANOG, NFKB1,
NLRP5, NPHS2, NPPB, NR0B1, NR3C1, NR3C2, NR4A1, NR5A1, NRG3, NUP107, OAS1, ODAD1, PCDH19, PHF6, PLCE1, PNPLA2, POLR1D, POU5F1, PQBP1, PSMC3IP, PTPN1, PTPN11, PTPN22, RAG1, RELA,
RNF213, RPGR, RPL10, RPS6KA3, RPSA, RS1, RXFP2, RXYLT1, RYR2, SAT1, SCN1A, SCN5A, SETBP1, SGO2, SHBG, SHOX, SHOX2, SLC16A2, SLC22A12, SLC22A3, SLC2A2, SLC2A5, SLC4A1, SLC6A4, SLC9A6,
SNAI2, SOCS2, SON, SOS2, SOX11, SOX2, SOX9, SPAG1, SPIDR, SRD5A1, SRD5A2, SRY, STAR, STAT3, STK11, TBL1Y, TGFB1, TGFB2, TGFBR3, THBD, TNFRSF1A, TP53, TSC22D3, TSPY1, TSPYL1,
TSPYL2, TWIST1, TWNK, UPF3B, VDR, VEGFA, VWF, WASF2, WDR26, WNT1, WT1, XIAP, XIST, XRCC3, ZFAT, ZFPM2

Set: Gonadal dysgenesis
